chromosome 16p11.2 deletion syndrome, 220-kb
Rattus norvegicus, Rat Genome Database disease ontology annotations

A chromosomal deletion syndrome that is characterized by developmental delay, mild intellectual disability and autism spectrum disorder and that has material basis in a partial deletion of the short arm of chromosome 16, specifically a deletion of a 220-kb region on chromosome 16p11.2 (chr16:28.73-28.95 Mb) encompassing approximately 9 genes, including the SH2B1 gene.

Identifier: DOID:0060398
Synonyms: chromosome 16p11.2 deletion syndrome; distal 16p11.2 microdeletion syndrome
Parent terms: is a chromosomal deletion syndrome
Evidence codes: ISO sequence orthology

Genes annotated directly (1):
- Sh2b1 (SH2B adaptor protein 1): ISO from ClinVar PMID:25741868
